ZNF831
Homo sapiens, miEAA, miRTarBase mature

microRNAs (10):
hsa-miR-182-5p hsa-miR-34b-3p hsa-miR-3614-5p hsa-miR-4470 hsa-miR-4667-3p hsa-miR-4691-5p hsa-miR-5193 hsa-miR-6500-3p hsa-miR-6792-3p hsa-miR-6865-3p
